Nf1 (neurofibromin 1)
Rattus norvegicus, TFLink, small- and large-scale evidence

Targets (250):
Aacs, Abcb1a, Abcb1b, Abcb4, Abhd18, Abhd8, Abr, Acat1, Adamts10, Adamtsl2, Adamtsl3, Adcyap1r1, Adora2b, Adss2, Agl, Akna, Alas1, Aldh3b1, Amd1, Ankle2, Apoo, Arfgap1, Arhgap12, Atp5mc3, Azi2,
Bbox1, Bcam, Bcap29, Btbd17, C1h11orf16, Cand1, Cap1, Cav1, Cavin1, Cbx3, Ccdc9b, Ccm2, Cdca4, Cdh15, Cdk1, Cdo1, Cenpu, Cfap144, Cfap20, Ch25h, Chd3, Chtop, Cic, Clcn6, Clec3b,
Clxn, Crebl2, Creg1, Crot, Cx3cl1, Cyp4f17, Cyp4f5, Dab1, Daxx, Ddah1, Dglucy, Dhrs7, Dnajc14, Dnajc3, Dok4, Dpy19l1, Dpyd, Dusp8, Dvl3, Dydc1, Ech1, Eci2, Ecrg4, Eef2, Efcab14,
Ehd3, Ehmt2, Eif4a2, Elavl2, Eln, Eml6, Epha3, Eva1c, Fn3krp, Gadd45g, Gatb, Gdpd2, Ghr, Glo1, Glyctk, Gnb2, Gpr180, Gstm2, Gstm7, Hbq1b, Hdgf, Hey1, Htr3a, Iba57, Iffo2,
Igfbp5, Il12rb2, Il1r1, Ipmk, Isy1, Itm2b, Itpk1, Jmjd6, Kank2, Kcnh2, Khk, Klf13, Klhl15, Knstrn, Lamtor2, Lrp3, Lrrc52, Lsm14b, Ltbp3, Lypd2, Max, Mdm2, Mettl23, Mgat4a, Mims2,
Miso1, Mob4, Mrpl34, Msra, Mtf2, Mturn, Mybpc2, Mycbp2, Myh8, Mypop, Naif1, Nbn, Ndufa10, Ndufb3, Neil1, Neurog1, Nhej1, Nol12, Nr4a3, Nudcd1, Ormdl2, Osbpl1a, Pak6, Pcdhgc3, Pde1c,
Pfkm, Pgp, Pik3ip1, Pik3r3, Pipox, Pithd1, Plekhm1, Pnn, Pnp, Polr2e, Pou3f2, Ppil1, Ppp1r3c, Prelp, Prkacb, Prtfdc1, Psat1, Ptma, Pvalb, Pwwp2a, Qki, Qpctl, Rab36, Rassf2, Rbbp4,
Repin1, Rhbg, Rnf126, Rock1, Rpl9l2, Rtn4, Rufy4, S100b, Sall1, Samtor, Sarnp, Sbk1, Scyl3, Sdccag8, Sec14l2, Sec61a2, Senp3, Sertad3, Setd2, Sfswap, Sh2d3c, Shc4, Shisa2, Slc12a4, Slc17a6,
Slc26a7, Slc27a3, Slc35c2, Slc38a7, Slc6a17, Snrnp35, Snrpd2, Snx19, Snx9, Sox2, Spred1, Srebf2, Srfbp1, Stam, Stard4, Stard5, Stard9, Stum, Syf2, Syndig1, Tango2, Tas1r2, Tbc1d16, Tent5a, Thg1l,
Tmed10, Tmem198b, Tnpo2, Tns1, Togaram2, Tor1aip1, Tpx2, Trak1, Tsku, Tubgcp4, Ubash3b, Ubqln4, Upf1, Usp31, Usp36, Vdac3, Veph1, Vrk2, Vwa8, Wwp2, Zfand5, Zfp496, Zkscan5, Znf768, Zscan29
